TCF21 (transcription factor 21) (part 3 of 4)
Homo sapiens, GTRD 20.06

Method: at least one ChIP-seq meta-cluster of the factor in the promoter, -1000 to +100 bp from the transcription start site

Bound genes, continued:
KLHL28, LOC100996660, ALYREF, C19orf73, KARS1, EIF3H, DAB2, BCKDHA, LINC02798, AFTPH, AP003068.3, RPS25, UBB, SNORA74C-1, PDXP-DT, SH3BP4, PPP1R21, KLF16, SLC7A6, AC090617.3, AP001267.4, DHRS4-AS1, TP53RK, ENSG00000224063, AL161891.1,
RPSAP28, ACTG1, CSNK1G1, TNK1, AC019254.1, MOGS, ACADVL, SLC39A9, ARID1A, RABEP2, MYO1B, CEP104, AC007423.1, MIDEAS, CCNG2, ABHD16A, CHMP2A, MIR137HG, EMSY, ENSG00000250362, TMEM71, RAD9A, MED30, ZBTB40, TM4SF4,
PTGES2, AC100791.3, ABCC3, TMEM42, PARP16, ZBTB18, WARS1, SERPINB2, DNASE2, MADCAM1, ENSG00000173366, GTPBP6, NCOA3, ITGB1, CYMP, AL137071.1, MPND, OAS2, PTPRD, LAMA3, APOOL, MYO7A, FLJ30679, XPOTP1, GLIS3,
PPFIBP2, TBC1D22A, RN7SKP276, PIGF, AC051619.8, NEK6, ENSG00000259475, RNF121, SNRNP27, AGT, CXCL16, KANK3, CMTR1, AC084398.2, ENSG00000224467, ETV1, RFX2, ICE2, NAPG, NSMAF, MIR548H3, LOC124903523, UNC13D, PCMT1, NAT10,
SIRAL2, ANAPC16, DSEL-AS1, GUCY1B1, JAM2, LOC102723834, LRRC27, H1-9P, ATAD3A, GALM, GIHCG, TMEM170B, CLXN, AC107074.1, ENSG00000273331, ZNF33A, SNORA61, DPH7, GTF3C1, TPST1, GNA11, TMEM144, RASGEF1B, AZI2, ADAMTSL2,
ENSG00000272921, ENSG00000215440, KSR1, ENSG00000271857, AC004771.4, RBP1, KCNC3, ENSG00000244286, RBMS3-AS3, ZNF775, PLXDC1, MYADM, AL161640.1, ZNF350, ENSG00000265402, ENSG00000279183, SDK2, C1orf50, PEPD, AC005342.1, POMP, LENG1, ZNF410, ZNF213-AS1, RARA,
MICAL2, PDLIM5, CDK5RAP1, VLDLR, ENSG00000233333, TMEM123, CCN1, LOC105378482, TRIM26, SLC35A3, ICMT-DT, TMEM60, XXYLT1-AS2, AC104123.1, LINC01817, IFITM2, SUCO, LOC107986178, ENSG00000279482, ZNF433-AS1, NBPF12, HMG20B, COMMD3-BMI1, LOC284788, BTAF1,
FBF1, FARP2, BUD13-DT, SNPH, PPP4R3B, SCOC, IPMK, ZSWIM7, CDK8, HMGCL, ACOT12, SHC3, BTBD10, LINC00853, PPL, PMVK, ENSG00000261067, ENSG00000248821, GALNT4, RORA-AS1, TSC2, OCIAD2, PHF1, U47924.2, GRN,
ADGRL2, LCN15, TMEM120B, FBXL8, STAR, DBF4B, ZNF706, MAGOH-DT, SHOC2, OVOS2P, ZFYVE16, SLC25A35, ENSG00000276496, SMAD5, ENSG00000262777, ENSG00000257894, ENSG00000224312, ALKBH6, ENSG00000239899, COX17, PTGS2, KCNQ2, RGL4, THAP7-AS1, SUOX,
ZNF672, SLC27A5, USP2-AS1, DNAAF4-CCPG1, GTPBP2, AC138207.4, RNU6-293P, TMEM263-DT, CD63, NOC2LP1, ARL6IP6, FANK1, ENSG00000202360, C5orf22, PGRMC2, CCT6B, CCSAP, ENSG00000256007, ENSG00000228750, NSFL1C, MFGE8, NGF, LHFPL5, ZRANB3, POFUT2,
AC242426.3, NPAS1, LRCH4, NIPSNAP1, PBDC1, GNA12, ENSG00000258675, AC093702.1, APCDD1L, SMIM10, RNASEH1, MLKL, ENSG00000169093, HSF2, MT2A, AC010761.2, NUBPL, ZNF487, LINC00602, SERINC3, IFI16, PRADC1, GNPAT, ZNF22, SUV39H2,
SLC15A4, AC020978.5, AOX1, TBC1D3P7, OCIAD1, ENSG00000283151, NUDT19P4, GLUD1P3, RND3, CLYBL, AP001107.3, PPHLN1, AL590705.1, LOC93429, PCED1A, CFB, AC026691.1, RNU6-178P, FAXDC2, Vault-3, ENSG00000254699, SPDYC, SH2B1, YDJC, RNVU1-15,
GOLGA5, H3-3A, NUF2, SUV39H1, ENSG00000254979, ELP2, BST1, ENSG00000255507, LRRC7, GOLGA7, MIR5588, COPA, ENSG00000253330, ENSG00000275198, OSGIN1, TEF, LINC02209, HERPUD1, TGOLN2, GINS3, ENSG00000229751, SLC25A43, MSH5, ITGB1BP2, RIOK2,
KLHL41, RPL4, BRAT1, LOC101927702, CREM, ENSG00000188185, ENSG00000263682, XIRP1, FBLN7, ENSG00000279255, BMF, ENSG00000260274, WWOX, COG2, PHLDA2, FAF1, HSPB8, AL603840.1, ENSG00000258790, IQGAP2-AS1, ENSG00000234811, ENSG00000259242, HOXA11, ENSG00000246263, KCNE4,
PARN, ANKRD23, EXOSC7, RPS6KA3, OS9, AC078802.1, AC117386.2, UPP2, ARID5A, CMAHP, PAFAH2, VPS16, ISL1-DT, GCAWKR, AGXT, NASP, LZTS1, ARRDC3, FAM13A, H3C12, LINC02482, AL160291.1, FBXW7, ENSG00000228903, WASHC2A,
NOMO3, GOLGA8A, PIPOX, CLP1, STAM, MORN5, SEMA3C, SPAG5, MYL5, DPP3, XPNPEP2, CBX6, MLLT1, VGLL4, RNASE11, TRIO, SEMA3A, CBR1, WT1-AS, LOC100420066, ATN1, JSRP1, ENSG00000223741, ENSG00000272525, JUN,
SMPD1, ENSG00000255471, ENSG00000196741, EIF5B, ENSG00000280367, ZNF324B, IL6, ZNF543, DPM2, ENSG00000248444, TTTY14, RRP9, CCNJL, ARHGAP29-AS1, LINC02288, IP6K1, HS3ST1, ZNF892, ENSG00000280333, ZNF567, FAM50A, CLBA1, AC022146.2, LINC00517, PIK3R1,
PROSER3, NCAPG2, HIPK3, CGAS, HSPA4L, PPIL1, CYP2U1, PRR3, PDCL3, NOL9, SKAP2, R3HDM1, ZSCAN29, ID3, ARRB2, AP1AR, RCAN1, IPO13, AC010271.2, ENSG00000267408, MPC2, PARP10, ZBBX, ASRGL1, A2M-AS1,
ENSG00000265257, AC067817.2, PROCA1, WFIKKN2, HYMAI, RCOR2, PPP6R1, OSBPL3, NFKBID, ESF1, SMARCA4, NDUFB2, PDE1C, UBE2E3, ARPC1A, NDUFA8, SCAMP1, RAB6A, NKAP, TRPV3, AC005909.1, CPQ, GIT2, RWDD2A, UNC45A,
MTFR1, LOC105375743, C2CD5, EIF2B2, SLC25A3, ENSG00000272741, PLXNB2, COP1, ENSG00000224367, LINC02285, GPN3, MANBA, CALD1, NUDT17, CATSPERT, PCSK1, C5orf34, FAM131A, RXFP1, EYA1, NRIP2, DPY19L2P3, RASL11B, WDR11-DT, MIPEP,
NUTM2B-AS1, ARHGAP18, C12orf60, MOV10, TIMM44, ENSG00000231907, SLC25A18, PAPOLA, CSNK1E, AKAP10, NXN, RDH13, ARSK, PDGFC, GCDH, KIAA1671, MRPS27, PPP1R12A, SLC39A14, IDH1-AS1, PEX26, PLPP7, ENSG00000159216, RAPGEF4, RNU6-1231P,
ENSG00000281010, CTHRC1, PRRG1, ZNF708, TMEM203, LARGE1, CEMIP, AC020905.1, MGAT2, NDUFB10, CDK6-AS1, DPT, SMG6, ENSG00000250330, LINC01563, SMC5, LINC02613, VCF2, NSMCE1, WDR7, HDGF, KIAA0319, THAP1, ENSG00000244301, TMBIM4,
LINC01914, SLC9A5, CAPN2, PALB2, MPZ, TMEM80, ENSG00000264659, BMP1, TMPO, ZNF304, ZBTB43, AP002478.2, CLSTN3, MIR548AJ1, MARCHF5, MON1B, ENSG00000279031, SRRD, CLCN3, ENSG00000262097, TMEM92, TRAF7, ARFGAP3, GTF2H2C, STAG2,
LINC01095, CPSF7, PPAT, ACAD9, AC072062.1, RFC5, NCKAP5L, CPSF2, PHF19, AC005324.5, STIL, PPP1R3D, DOP1A, ZNF135, ELAPOR1, SEPTIN9, TMEM205, FCRLA, ENSG00000171570, MAP2K1, SH2D3C, LINC02831, ATP5MK, RPL18A, TRIM3,
GPR37L1, ZFAND3-DT, CARD8, SEMA4B, TMEM86A, FAM149A, RN7SKP175, ENSG00000215790, UBFD1, SERTAD3, SOCS3-DT, COX7A2L, MICAL3, FAM86C2P, MBD1, SLC2A11, MRPL18, C6orf58, CEBPB, ASPSCR1, AC025437.4, ENSG00000205414, SRSF2, GORAB-AS1, ENSG00000250762,
LETMD1, SYN1, PIGG, ENSG00000259544, ZNF273, NIP7, PHF21A, KCNF1, OTUD7B, BRINP2, LOXL2, SLTM, SMC1B, TMA7B, COQ10B, SH3BP1, AC009093.4, ETF1, AC098850.2, MAP3K7, RRP15, HPS6, SPNS1, MTMR7, AL109945.1,
LAMP3, DMGDH, NDUFA6-DT, ZNF384, SLC35D4, RPL7, CAPS, DPH6, RAB32, PJA1, MIR199A2, SLC50A1, ALDH3A2, MTM1, SULF2, ENSG00000251569, EZH2, ENSG00000229947, TIAM1, ENSG00000270604, BIRC2, MYNN, TMED9, RRBP1, AC073050.1,
CRKL, CARD14, ZC3H7B, FPGT, PSMD11, CPNE8, NQO2-AS1, ENSG00000279450, ENSG00000277188, TUBGCP4, ZNF599, OST4, LOC100287290, RIOK3, FKBP1A, SNRPN, SLC1A5, SMNDC1, NCKAP5, HMGB1, BIRC6, PLAG1, ANKRD11, AC078929.1, ENSG00000283224,
AL391262.1, NOL12, SKP1, ENSG00000252139, AC108134.2, ABCC9, SPSB1, AC080013.5, LIN37, ZNF582-DT, KCNE1, CUL4B, HEATR5A, TRAPPC8, ENSG00000257065, ENSG00000280400, LINC02432, TMEM255B, DUSP28, STAT2, DDX10, ENSG00000255400, PPP1R13L, IGFBP3, AC131210.1,
AC000403.1, SYN3, HTR1A, GLP2R, HESX1, VPS35, DRC1, ENSG00000259687, NT5C, RNU1-5P, ZNF20, ENSG00000224032, OSBPL8, CDC27, COL1A1, ENSG00000238287, RN7SL832P, IFT57, DIS3L, CCK, TOR3A, RLIM, LINC00665, MIR3181, MYDGF,
TFIP11-DT, SPIN2B, FIGN, RAB3IP, MED23, PARP3, H2AZ2, OPN5, AC008429.3, ERCC4, PTGIR, RNU6-1227P, MAF, GPC1, P2RX7, RBM34, MIR6124, AC104961.1, SYNGR1, UBQLN1-AS1, UPF1, HLA-F-AS1, NCK1, SNRNP200, NTNG1,
COPZ2, WARS2, GLI3, AC112211.1, ERCC1, MAPKBP1, CLTC, PALS2, UBR4, MIIP, ATP1A3, LOC124902629, S100A3, ENSG00000224713, PDCD1, PPP3CA, MIER1, AC098614.1, MFRP, CCDC42, EBAG9, MAN2A2, TOR1AIP1, LUZP1, FAM110B,
ENSG00000227634, ENSG00000247373, SERPINI1, GNL2, ENSG00000262481, BCRP3, LOC101927845, CDNF, ZNF555, CREBL2, AMPD3, GOSR1, ADGRG6, MCM3, PEX3, HMGN2, ENSG00000218198, DUSP6, ENSG00000230630, GNAI2, TUBD1, SYNGR4, RNF123, LOC100420347, COL6A1,
VCAN, NPRL3, ENSG00000256594, ZNF81, ENSG00000259827, C1QTNF2, DUSP5, ARF6, ENSG00000234699, AC022364.1, ASF1A, EIF2AK3, MT-TS1, VIM-AS1, AL451085.1, NDUFB9, ENSG00000259251, BTG1, PLS3, XNDC1N, AC020891.1, FNTB, TICAM2, TIMM9, HSPA5-DT,
CXorf58, NAV2, AC099550.1, ABHD18, IFT54, DNAH7, ATAD3B, FAM234B, AC092953.2, DCUN1D3, FAM81A, MAN1B1-DT, TSPAN14, AL136131.2, KCNJ15, LITAF, STAU2, TBCD, DGUOK-AS1, HDHD2, SNORD70, POLRMTP1, TBL1XR1, RNU6-112P, LINC01270,
RXRB, TNNI1, EFHB, ASB4, CYFIP1, DCAF16, EIF1AD, ENSG00000241146, AGA, HSD17B4, GSDME, SCFD1, TARS3, ZNF680, AC009560.1, ARID3B, GYG1, UBR7, AL110504.1, HAPSTR1, NCOA7, CALHM2, RBKS, FMNL2, AKIP1,
PIM1, NRN1L, MTHFD2L, STXBP6, PAIP2, DEPTOR, NEPRO-AS1, TTPAL, DDX18, BRD4, AC068790.2, ENSG00000237879, RNU6-841P, TPBG, RPL7AP47, LIPE, UQCRQ, PATL1, ENSG00000283156, CISD2, ELK4, CDK5R1, ERP29, SORL1, AC025822.2,
CFAP96, RAP2B, PSMA3-AS1, ALDH1A2, ANLN, AC100791.1, ENO2, AC005759.1, KRTAP4-6, AFG3L1P, ENSG00000248092, FRG1CP, MRPS24, SQLE-DT, PALS1, PHAX, ENSG00000177337, ENSG00000268784, SLC4A7, MAPK6, FGF18, HSPA14, DERL2, SOCS2, COMT,
PMPCB, SRGAP2C, SLFN12, AC087752.3, EPB41L3, ENSG00000267905, JUNB, KDELR2, SNX14, RNU6-63P, RNA5SP152, SLC25A45, RAB3IP-DT, TAS1R1, DMAC2, AL450468.2, FLNB, CCDC117, KIF1B, MAD2L1, AC008280.3, NCBP3, THBS1, ATP10A, SIAH1,
FMO4, DLGAP4-AS1, CDC45, RNU1-38P, AIRE, IER3, CRTAP, SON, RCHY1, ANK2, HNRNPUL2, SRGN, ZFYVE26, CRIPT, ZDHHC4, HILPDA, MRGPRF, TUBB4B, GCAT, SF1, TAF1B, ZNF621, C1orf174, ENSG00000255007, DGKZ,
SLC29A1, H4C8, CATSPERD, LPP, ENSG00000261349, RPL39L, RUMY2, ZMAT4, ENSG00000275674, PPP2R3A, SCARNA17, RNF19B, LDLRAP1, RAB11FIP4, EXD1, BCL9L, PTPA, DCAF5, CS, FABP5P5, GTF2E1, CARD10, CIMIP5, MBTPS2, ENSG00000244560,
AL365295.1, ZXDC, SMYD3-AS1, P3H1, ENSG00000245526, KDM4C, PRMT9, PRUNE1, ALAD, AC003092.1, ENSG00000174680, STYX, FJX1, ENSG00000254732, ZNF10, RAPH1, PTGFR, BTF3L4, ADO, GPN2, TMEM139, TMEM106C, LOC105370777, SDC2, CIBAR1-DT,
LOC101929657, ACP5, PJA2, EPB41L4A, COPZ1, USP32, ZCCHC4, SLC41A3-AS1, RNF150, TCEAL3, THPO, ASCC1, ENSG00000268870, MLX, SCN7A, UGGT1, LINC01275, HNRNPH3, EMC3, DTD1, NREP, RABGGTB, ENSG00000219532, ITIH4, PEG10,
AC100835.1, REEP5, LENG8, ENSG00000235513, CCDC159, MBTPS1, HSPA12A, AC084346.1, POLR1A, AC005280.1, MDH1B, ENSG00000275161, GLE1, VMA12, TMEM170A, RCN2, MBD3, RPL3, KMT5C, ZEB2-AS1, LTBP3, TANK, KBTBD8, LINC01944, ENSG00000259372,
HJV, AP3S1, ENSG00000259753, DDAH1, IL13RA1, RELCH, FARSA, SIRLNT, FAIM2, LOC101927608, CLIP2, RASSF2, CEP63, AL031665.2, ENSG00000251309, KIF20A, MAMLD1, RPH3AL, ASAH2B, VPS54, MCPH1, AC087623.3, NPHP1, SNX29P2, DDX27,
CHMP1B, LIMS1, NIFK, SCN2A, GSK3B, TRAPPC6B, DGKI, RAPGEFL1, ENSG00000246560, HSD11B1L, LY6K, TMEM9, ENSG00000226213, AL121892.1, FASTK, PALLD, ENSG00000225975, ENSG00000230695, KANSL3, STOML1, UFM1, CPT1C, RIMKLB, ERMARD, METTL16,
AC005332.1, TMEM191A, AL157392.3, QKI, TEAD3, OLA1, ATG12, OSBPL9, RNU6-951P, ACSL6, LOC317727, ENSG00000233117, KRT80, PRODHLP, MYBPC2, FUBP3, TONSL, ATP13A1, CFAP58, ARF3, DOK7, TACR1, PTPN11, RHOC, ENSG00000258941,
PRR14, TXN2, AP003123.1, FAM171B, LINC01271, AC128709.1, SEH1L, KHK, METTL5, PRKAG3, ENSG00000277035, NHERF2, SPECC1L, POU4F1, BCAN-AS2, LIG1, SZT2, ENSG00000259450, HSPBP1, PLPP6, NUP153, TRAJ31, NUP58, AL590666.1, MOSPD1,
ENSG00000197536, NFIX, LNX1, AC110058.1, TSPAN1, ENSG00000260493, ENSG00000225760, PYCR1, CEP126, ZNF843, RNY1P1, AC009309.1, ENSG00000249141, PCNT, STPG1, POLR3A, KIAA0408, ENSG00000230710, LTB4R, ENSG00000248552, AC134043.2, TGIF2-RAB5IF, ALG3, PLEKHG4B, CWC27,
SCN9A, ENSG00000279140, ANKRD11-AS2, BRWD1, MED1, GET4, NKPD1, ABCB8, KAZN, PPP2R1B, FHL3, GART, RP9, ENSG00000254450, LOC112268136, CYTIP, ASMER1, BLMH, ENSG00000223485, RSBN1, ENSG00000239944, DIAPH1-AS1, TSNAX-DISC1, ARNT, ELAC2,
SEMA6A, AC005540.1, AC027644.3, PRRT1, MGLL, ADAMTS6, MTREX, GSTO2, IGF2BP2, SNAPC2, DST, CCNQ, NPPB, RHOJ, FAM3A, LOC100506474, TSPAN11, ENSG00000278144, LNC-LBCS, HMBOX1, PICART1, DNAJC12, ENSG00000206120, AJ009632.1, SGIP1,
ITPR2, KPNB1, GLRX, BANK1, HACL1, CYTH2, ENSG00000228512, LOC124902108, EVI2A, NUP210L, SLC66A3, RNF38, ENSG00000250174, NBEA, PHYHIP, KLHL42, KCNB1, GYS1, DDX21, PNPO, HLA-A, ITGA3, PKIB, AEN, SC5D,
ENSG00000277511, RAB5A, UBXN11, ENSG00000234177, SNHG32, CDK11A, SYAP1, ENSG00000236352, SREK1IP1, CALHM5, MIR153-1, POU2F2, GABRE, ANKRD13A, ENSG00000260927, ENSG00000188828, ABCE1, MAML3, RPLP0, MBD6, PHYH, EFR3A, AC242426.2, LINC02454, MIR7973-1,
METTL15, ZWILCH, MAGI2-AS3, VLDLR-AS1, FITM2, RBM28, TPM4, ENSG00000278999, TMTC3, FYTTD1, ENSG00000249930, ARHGAP32, ENSG00000259286, NDRG2, SYT11, GGT5, WDR12, ENSG00000254842, LAMC2, ENSG00000258774, ENSG00000272734, ZNF850-DT, ABHD12, WASHC2C, CANT1,
CITED2, RNU6-899P, MAD2L1BP, SIAH2, KNL1, LAD1, ENSG00000225807, RUNX1T1, ENSG00000258595, AKAP8, SGCA, PAXBP1-AS1, DNAJC18, PROB1, NTMT1, STEAP2-AS1, ABCA7, LAMTOR4, AC005392.1, WDR91, CYB5B, MTA3, C14orf93, ENSG00000251159, ENSG00000233033,
METRNL, ROR1-AS1, IER5, RIMOC1, ENSG00000259288, NFE2L1, MPPE1, ENSG00000253981, LHX1, KATNBL1, FERMT3, TMEM237, MT-TK, PLCL1, NUDT5, SHROOM2, INSR, SNHG8, SGMS1, BCO2, SYPL1, IDH3G, PROX1, SLC6A16, GRHL2,
CALCB, SLCO5A1, NOB1, IFT20, PRELID3B, UBE2D3, SLC30A1, SRF, ENSG00000267827, HNRNPA3, MLF2, ABCA6, HSD17B12, SCN4B, ENSG00000112541, XRCC2, ZNF286B, PCCA, KIRREL3, TBXA2R, UCHL5, PSORS1C1, ENSG00000248101, SYNPO, STAG3,
ZNF114, LINC00189, SLC38A5, SHLD1, LONRF1, ABCA15P, ENSG00000235214, MIR4257, VIPR1, KANSL1L, GPHRB, ENSG00000273217, ENSG00000266256, PTPRF, GBP5, MIR4279, RNA5SP362, MGA, ARMC8, ATP2C1, SUGT1P1, RNF2, TSPAN33, CCDC141, NTF4,
UBL4A, NBEAL1, SLC23A2, LINC01569, BLK, ENSG00000244573, RRAGC, ENSG00000258404, CATSPER1, SLC12A9-AS1, LINC01679, SYNC, ENSG00000281162, ENSG00000264187, ENSG00000271625, LINC00662, TMCO1, DNAH12, ZMYM6, NUBP1, ENSG00000225216, ENSG00000260565, SVEP1, LYAR, ZZZ3,
AC005355.1, FAM216A, ENSG00000255465, ECI2-DT, SGO2, RNU7-74P, LMAN2, P2RX1, ATXN7L1, AC073842.1, LYPLAL1, LINC02873, SOX15, MIR7-3, AC145207.7, TMEM131, POM121, UBL7-DT, SYTL4, KRTAP1-5, WIPF1-AS1, SLC66A1LP, PLTP, TMEM41A, SLC16A9,
WDR13, PPM1B, CYP2E1, SEC22B, LRRC34, SBF1P2, LINC03042, BGLAP, UQCRC1, LOC124900533, COG3, FLRT1, SDAD1P1, ALG5, BAX, DVL3, SOCS1, SPATA6, UBE2V2, ENSG00000257433, MMRN2, YEATS2, LDHA, THAP2, MIR3921,
PNCK, ENSG00000231294, PCID2, SNORD45C, GPT2, FAM86DP, TMED5, TADA2A, CEP78, TRCG1P, RBM45, SCRIB, EXO5, PAX8-AS1, NUP50, ARHGAP23, RFFL, GPR108, CCDC190, AP000692.2, DCAF6, STEAP1, LOC124900414, ZNF225, LOC124903667,
DPH1, AC005703.1, ENSG00000245468, LRRC8D, ATAD5, SGTA, AANAT, ABHD8, FBXL2, PTX3, TCIRG1, AC009812.1, MFSD12, ABLIM2, TUT7, SLC36A4, PTPN21, TM4SF19, ENSG00000252296, MARK2, ZNF426, USP18, SNORA7A, TACC2, STMN3,
AGGF1, METTL3, GARIN5A, BMPR1B, FLT3LG, PXMP4, PHACTR1, ENSG00000272657, UBE2G2, ANKRD52, AC069213.1, TAP2, ECE1, PLCG1, RHOBTB1, HEATR3, RPS27L, MME, DHX57, TM2D3, CCN2, LLGL2, DUSP26, ZNF37A, IPO9,
ENSG00000270977, SLC1A3, PACSIN2, PPP2R2B, STUB1-DT, BAALC, RGSL1, AC004917.1, GTF3C2, WDR44, NIBAN2, AC073896.4, WIPI2, ENSG00000233098, ERG28, MMAB, SCAND3-AS1, CCNDBP1, SKIC3, SOCS3, CRYGN, SPACA6, MUC12-AS1, ZNF283, ENSG00000256004,
GNE, CCDC59, RIN1, APOLD1, ENSG00000245904, GDPD1, PLAC8, EME2, ZNRF2, MIS12, ACTL6A, RNU1-103P, DIPK2A, IFI6, ZFP1, SMIM14, PPP3R1, ERGIC3, ZNF593, ZNF862, MEF2A, PCBP3, SETD2, BAMBI, STUM,
ENSG00000259943, MCM9, AC044849.1, FERMT1, ENSG00000256591, XPNPEP1, KCTD18, GORASP2, GPR137, LRRFIP2, ENSG00000241143, BBS4, PXN-AS1, ANKFY1, ENSG00000273618, DHRS3, CA12, HNRNPU, OGA, AURKAIP1, ZNF396, SLC60A1, CNOT7, ZNF675, ENSG00000254678,
COX15, MEX3B, SUN3, SUSD4, COL1A2, VPS35L, VPS72, CDK12, FST, PITPNM2, AC025754.1, LINC02261, ORC6, NUDT18, RAB3GAP2, UBE2K, UNKL, AC011495.3, REV3L, CHRNA1, ENSG00000229291, TCF7, EML6, ZNF649-AS1, EXOC3L1,
GOLGA1, LINC02623, C17orf75, UBTD1, CGNL1, C19orf53, UVSSA, IKBKE, ENSG00000256028, ENSG00000259522, ENSG00000255136, SPON2, CCDC88B, ZNF799, ADCY7, MAOA, CHKB, SACK1F, UBE2Q2P12, ENSG00000250349, RDH10, CATSPERG, USP45, RNF212, TRIM59,
IPO9-AS1, ENSG00000176700, EOLA2, DHFR, FGGY, COMMD4, TOB1-AS1, SLC12A6, FAM174A-DT, TCP1, PDLIM4, ZNF354B, COL14A1, ENSG00000271888, JMJD1C, KCNK4-CATSPERZ, ENSG00000197912, LZTS2, TBC1D8B, ZFAT, SLX4IP, GPBAR1, IGLV3-21, BCL2L2, ENSG00000217078,
ANKRD13C-DT, PGAM5, PDIA5, EIF4B, TPRKB, GK, PTPN4, ECT2, CAPN7, ZSWIM2, LOC124905176, ENSG00000279539, PRKCH, ENSG00000267519, CDKN2B-AS1, H2BC7, TRIB1, STAP2, SMARCA2, MRPS22, BBIP1, EDN2, FETUB, ENSG00000239332, CANX,
THRA, SLC35G1, PIGX, SNX7, GOPC, CSAD, SEM1, TBX18, DNAH5, ZNF486, MYO18B, MTTP, SLC35F2, FUZ, METTL26, NARS1, ENSG00000260018, MPLKIP, METTL17, CLIP4, GATA3-AS1, MITF, INPPL1, LOC124903587, ELOC,
DTNA, NELFA, SPATS2L, SLC44A1, ENSG00000244627, MAGEH1, ULBP2, PRMT5, MAN1B1, GJC1, ATXN10, ZCCHC24, FAM204A, AKT2, WFS1, ZEB2, NR2C2, ARVCF, STX12, AL158152.2, SLC45A2, IL5, ADGRD1, SLC26A6, AC021594.2,
BBS10, ENSG00000279257, DFFB, GUSBP5, C4orf51, CCDC102B, LAMTOR3, SHPRH, TMEM79, GLRX5, MRPS11, CROCCP3, NABP1, SMIM7, CSGALNACT2-DT, ZZEF1, HSPB2-C11orf52, NDUFS7, DOK4, HMGN3, ENSG00000272663, CCS, MR1, WTAPP1, PARVA,
ATG2A, EVI5, AC016722.1, KDM1B, PTGDS, ITPR1, Metazoa_SRP, H1-1, SHC4, NDRG4, ENSG00000279114, DNAI4, LOC102723971, BDKRB1, TGM2, RGS12, PRADX, BOP1, MIR5696, SCARA5, MAFG, ENSG00000244879, ENSG00000259380, RAB35, ANK1,
FBXL7, TNRC6B, CSRP1, ZNF692-DT, ENSG00000253778, ATP23, FAHD2A, LRRC75B, STK32C, TSSK3, AC121338.1, S1PR2, CLPX, ANP32B, CLASRP, AVIL, SPEF2, UGDH-AS1, FAM13B, GAR1-DT, SNORA24B, LINC00680, CHRAC1, EDDM13, SNORD60,
ENSG00000240875, RNF111, ENSG00000274265, KAT2B, DGKG, RPL10, RAB11A, LINC00592, GATA6-AS1, TRAPPC11, SNHG29, PYCR2, PRDM10-DT, PCNX1, MKKS, AC010504.1, AC123768.2, RUBCN, P2RY6, H2AC7, RNA5SP44, RSBN1L, CLN8, ENSG00000256196, COL24A1,
KRT18, IARS2, ATF1, APBB3, TARS2, CELA2B, ENSG00000258752, STARD13-AS, RAB34, Y_RNA, PARP9, FAM149B1, EVA1A, AC144836.1, LOC124906346, PIMREG, VMA22, CSTF3, ENSG00000234571, RNA5SP89, BCL6, NADK, RBM5, AC005736.2, AC012291.2,
Vault, PGBD5, TSSK1B, ZPR1, AC009093.6, C1orf122, CTTN, ENSG00000253966, TTC39B, NAE1, IFITM10, ENSG00000279422, ENSG00000213160, CCDC142, STX11, PPP6R2, LSP1P2, EPM2A-DT, AC074031.1, LOC101929130, MARCHF8, SERTAD3-AS1, JAK2, ZNF674-AS1, RUSC2,
TMEM87B, SNHG3, ENSG00000249846, TMBIM1, SPAG9, BCAT1, IGLV3-22, LUM, MARCHF6, ENSG00000274915, DRG2, NCEH1, AKAP1-DT, AC133552.5, CDC123, ARFIP1, HAUS7, L3MBTL2, SLC25A34, RAB18, AC007036.1, ZYX, TLE6, MRPS7, LOC105371240,
ZNF687, RAB30-DT, FAM111A, WIZ, PCLO, CAMK2D, ANKRD34A, SRSF4, ARPC5, NEMP1, PKD1, SEC16A, RPS4X, SEC31B, ENSG00000260572, ENSG00000268400, ACTR1B, ASL, UBE2Q1, STOX2, RNU7-20P, MYH10, VTRNA1-3, RAB30, PKD2,
TTC23L, RTEL1, ENSG00000230882, RPS19BP1, IGF1R, AKR1B15, UQCRBP2, DDX24, MALT1, CEP152, DYNC1I2, CYB561D1, FANK1-AS1, AC011731.1, UCHL3, AL359636.1, NUP133, PLOD3, PRKCB, POU2F3, DUSP14, DICER1-AS1, FGF7, NNMT, MLF1,
COQ9, AL354892.1, MRRF, SLC34A1, ENSG00000256720, NUP43, HIF1A-AS3, TTI1, CNGA3, EHBP1, ZNF475, CBLB, URI1, ENSG00000280129, LINC01638, DCTN5, ACOT9, CDRT4, GOLGA2, TMEM132A, AC245041.2, KY, MSL3, FAM169BP, PSIP1,
ZFAND4, SPECC1, BRD8, SLK, PDE5A, LINC00601, BEST1, LOC124905119, PTPRE, TRIM65, AKAP17A, NUP50-DT, CYP1B1, PEDS1-UBE2V1, PAX8, LOC105376892, YKT6, MAP1S, SPAG8, PCYT1A, AC023509.3, LOC124900430, NMT1, RTF1, MFSD1,
FOXA1, POGZ, RHCE, UTP18, YPEL3-DT, RPS13, TATDN3, TNKS, SYBU, DGKB, AC068724.1, HOXA11-AS, LETM2, AL136298.1, SNORD104, LOC100419318, LINC00933, LINC02777, SNRPA, LINC02274, SLCO2B1, FRG1, AC106028.2, GPR158, ENSG00000246451,
SEPTIN11, ENSG00000258658, SARNP, MRTFA, TENM2, POLE4P1, TRAK1, ITGA11, IKBKB-DT, LOC105377259, PARP8, BECN1, FBXL19, DDX41, SZRD1, SBF1, POLR1G, AL592071.1, GNPNAT1, FAM47E, LINC03009, MRPS17, RGL2, ENSG00000281655, ENSG00000251301,
OTUD1, LINC01133, EMC4, IRAG1-AS1, AC019254.2, ANKRD12, IL5RA, MINK1, AC068418.1, ZNF385D, GRIP2, DRC4, FANCI, PUS3, EBF2, FOXP4-AS1, COL27A1, SLC25A32, TMEM30A-DT, RERE, ANO10, LINC01629, RN7SL606P, NEUROD4, ENSG00000267416,
ENSG00000215878, MELTF-AS1, MED4, NQO2, ZNF233, ENSG00000278382, ENSG00000227925, TTLL11, PSME4, LINC01730, GON7, ADRM1, SLC37A2, CCDC122, EFCAB7, LINC02130, ANKRD37, MRPL55, SUN1, NFIC, ATP8B4, EEA1, TWSG1-DT, AC087190.2, LOC124907878,
ENSG00000217801, AASDHPPT, DIO2, SNAP23, AC087289.2, RNY4P37, ENSG00000245694, C11orf52, CAND1, RAD52, ENSG00000227417, DNAJC9, TMEM109-DT, H2AC4, MACO1, WDR6, ARHGEF37, DTD2, LAMP1, KIF2C, ENSG00000253320, NSUN6, PRDM15, LIAT1, FIS1,
LINC01013, DUSP7, MALSU1, HADH, ADGRE2, FLVCR1, PNRC1, PHLDB2, MIR3165, SERPINB8, ZNF229, NINL, ERCC5, ENSG00000256825, PRICKLE1, NKAIN4, RPS6KA2-IT1, SCRN3, GTF3A, UFD1, PRR5L, HDAC4, PSMB8, RRP36, FAM86B3P,
DYNC1H1, INKA2, ZNF737, CSTF3-DT, KRABD2, AC012313.9, ENSG00000220804, EMP3, SDHD, LIF-AS1, ENSG00000278388, RNA5SP280, ARHGAP1, PCSK7, IGLV1-36, ZNF107, AC135178.4, AL035420.3, FABP3, PLCD4, TMEM64, CEP164, TNFAIP2, TXN, ENSG00000227227,
ZNF554, ENSG00000273129, ENSG00000255968, ABCA4, ULK4, PPP1R15B, ZNF224, AP3M2, RALY, TRMT5, ANGPTL2, NDUFA9, DIXDC1, SELENOK, SRPX, RP9P, LINC00863, ZC3H15, MUCL1, TM2D1, ZKSCAN5, OSBPL7, ENSG00000217746, FEM1B, ENSG00000267188,
CDK15, FGD6, DPF1, AL365436.2, ABHD13, APPL1, SETX, MICAL1, UQCRC2, CFAP69, OLFML1, ENSG00000106540, MIR6511A2, ROM1, MAP1B, ENSG00000258503, PRKAG2, TRAPPC2, SPINDOC, DNAJC30, ENSG00000226819, MIR7974, TRAM1, PHF6, EPC1-AS1,
LIG4, PRKCE, KIAA1586, POLR2M, IDNK, FBXL5, ASNSD1, LNCOG, VASP, AC124283.1, FAM50B, GFUS, LINC01686, KCTD1, CLN8-AS1, ZC3H10, MGRN1, LOC105369558, ENSG00000253438, ETV4, MTFR1L, CAPN14, CRY2, GABARAP, H2AZ1,
LGALS3BP, CFAP418, PPP1R3C, TADA2B, ZNF335, AGTPBP1, HSPH1, AC211476.2, DPY30, AC074011.1, RANGAP1, PCLAF, RAET1G, AC067960.1, FBH1, ENSG00000254853, BFSP1, RGPD8, ENSG00000227644, MAP3K12, LOC388282, PHLPP1, CTNNB1, ENSG00000224086, LFNG,
MFSD2A, RAB26, PPFIA1, RNA5SP283, CNOT6, ENSG00000111780, AC026726.1, DMAC2L, ARHGEF2, LOC105379327, ENSG00000228274, ACTR3, SLC12A4, FGD5-AS1, CLK1, DEAF1, RNU6-89P, PLEKHD1, DNAH11, NDRG1, LOC124904522, RAB14, PBXIP1, TMBIM6, IST1,
PRELID1, USP4, PGD, EPHA5-AS1, RBM43, PDLIM1, TMEM115, OSCAR, APOBEC3B, PEX13, XAF1, PBX1, AC104777.1, ENSG00000181222, RNF40, PRKAB1, SELENOS, AC138932.5, DNA2, BHLHE40-AS1, MIR193BHG, PTP4A1, CYRIA, SLC9C2, TTC9,
ACVR1, ALG14, TKFC, UQCC6, VWA5A, LOC283299, PTK7, PPM1F, LINC02872, AC007950.2, SLC25A46, GAMT, DHRS4L2, STK10, NIPSNAP2, IRAG1, SNHG10, NDC1, DYNLT2B, CPSF6, AL022315.1, ENSG00000259984, MTCH1, RWDD4, TTC19,
RGS16, AD000671.3, ERI3, ADGRA3, CSGALNACT1, RELL1, RBAK-RBAKDN, TRAPPC1, ENSG00000267022, ENSG00000228917, LINC02168, IRX5, RN7SL531P, BLM, CDC37L1-DT, HIBCH, PPOX, MTBP, ENSG00000216624, MLPH, AC092140.1, SHC1, ENSG00000255139, ENSG00000235681, LAPTM4A,
FGFR1OP2, PDE4DIPP6, CRYM, MAML1, DET1, IPO4, PXN, TRIP12, LOC100128770, ENSG00000260537, AP002761.4, DMTF1, HSPB7, AC109347.2, PRKCZ, ENSG00000277986, DDX25, HSPG2, ENSG00000257137, ADNP2, FAAP20, DDX11, ZNF18, PAFAH1B2, RPL23AP82
